Secondary motor area, layer 6b
Mus musculus, Enrichr library Allen Brain Atlas

Set type: genes expressed above or below the brain average in a brain structure
Resource: http://www.brain-map.org/

Up-regulated or higher (301):
Abcb6, Abcb7, Abcd1, Abcf2, Actr2, Adgrf1, Adra1a, Afap1l1, Afg1l, Ahr, Aldh1b1, Alg6, Antxrl, Apba2, Arf4, Arhgap23, Arhgap25, Arl5b, Asap2, Ash1l, Atf6, Atg16l1, Atp2a2, Atp6v1h, Atrx,
Atxn1, Atxn7l2, Bmp3, Bpifa3, Bsn, C12ORF45, C17ORF59, C4ORF46, C7ORF62, C9ORF16, Cacnb4, Cadm2, Camk2g, Ccl5, Cd34, Cdc37l1, Cdh11, Cdipt, Cdk18, Chmp3, Chn1, Chrm3, Chrna2, Chsy3, Clcf1,
Clk3, Col12a1, Corin, Creg2, Cuedc2, Cwh43, Cyfip2, Cyp17a1, Dennd4b, Dennd5b, Dip2b, Dkk3, Dlst, Dnajc5b, Doc2a, Dsg3, Dtwd2, Dusp3, Dusp7, Dydc2, Dyrk2, Eea1, Egfl7, Eno3, Ephb6,
Eps15, Fam117b, Fam131b, Fam163b, FAM205A, Fam76a, Fbln2, Fer, Flrt1, Fpr2, Frmpd4, Fxyd7, Galnt14, Gba2, Gfra2, Ggps1, Gipc1, Gk5, Gng12, Gpr176, Grik3, Grip2, Grm3, Grm8, Herc4,
Hgs, Hip1r, Hivep1, Hk1, Hnmt, Hs3st2, Hspa4, Htatip2, Ier5, Igsf21, Igsf9b, Il17ra, Inppl1, Ip6k3, Jmy, Kat14, Kcnh7, Kcnip3, Kcnq5, Kctd17, Kctd20, KIAA1217, KIAA1462, Klf9, Krt16,
Krt31, Krt80, Lactb2, Lefty2, Leng9, Limch1, LOC101929469, Lrp1, Lyst, Magi2, Mapk8ip1, Mbip, Lpcat4, Mettl9, Mmp17, Mphosph10, Mphosph9, Mrpl38, Msl3, Msx2, Myl4, Myo5a, N4bp3, Naaladl1, Ncbp2,
Nckap1, Ndst1, Ndufb9, Ndufc2, Nfix, Nhp2, Npnt, Nptx1, Nptx2, Nr4a1, Ntaq1, Nudt18, Nudt4, Numa1, Opa3, Oplah, Or10j5, Or4e2, Osbpl3, Ostn, Pa2g4, Pak5, Pask, Pcdha12, Pcnp,
Pdpk1, Pfkl, Pgap1, Phrf1, Pip4k2c, Pak1, Plekha3, Pnpla5, Polr1c, Polr3h, Ppid, Ppp2r1a, Ppp2r2c, Ppp6r1, Prickle1, Prkag2, Prkcb, Prnp, Psd3, Psmc2, Psmd2, Psme4, Ptgs1, Ptp4a1, Ptp4a3,
Ptpn11, Rab11fip4, Rab26, Rabgap1l, Rai14, Rap1gds1, Reep1, Reg4, Rell1, Rgs11, Rnase12, Rnf114, Rnf186, Rnf24, Rnpep, Rock2, Rph3a, Rptor, Rxfp2, SAA2-SAA4, Satb1, Satb2, Scg3, Scrn1, Sdhaf2,
Sdk2, Sema5a, Septin3, Serinc2, Sfxn3, Sgtb, Slc1a2, Slc25a22, Slc25a42, Slc30a5, Nat2, Slc8a1, Slfn5, Smap1, Smyd5, Snw1, Sox8, Spock1, Spry2, Srebf2, Srpx, Ssbp3, St6gal2, Stim2, Stk11,
Strbp, Sulf2, Sv2b, Svop, Syt12, Taf15, Tanc2, Tbc1d24, Tbc1d25, Tbr1, Thoc2, Tle4, Tmed9, Tmeff1, Tmem151a, Tmem50a, Tmem63c, Tmem64, Tmem74, Tomm34, Tox, Tpd52, Trak2, Treml2, Trp53,
Tut4, Ube2e2, Ubxn6, Ulk3, Unc13a, Unc5a, Ush2a, Usp14, Usp7, Vipr1, Vmp1, Vps13a, Vps35, Vps4b, Vsig10l, Vwde, Wipf2, Wnk2, Wnt10a, Xrn1, Ybx2, Yipf1, Zbtb7a, Zfp287, Zfp365,
ZNF790

Down-regulated or lower (300):
Sypl2, Tmem176a, Tns2, LOC100652824, Prodh2, Hadh, Rasa4, Crybb1, Cdhr2, Slc45a2, Arhgap17, Plekhf2, Enox2, Marchf8, Fshb, Serpind1, Slc18a1, Kmo, Tmem204, Aktip, Il13ra1, Prr15, Mpp4, Pnma3, Higd1a,
Gckr, Qprt, Tfap2b, Gpr108, Rcl1, Mmel1, Cndp1, Srpra, Rrad, Gstm4, Endog, Slc39a12, Cdh17, Zfp521, Or4q3, Ecel1, Pigv, Matn3, Sfrp2, Agpat2, Ufsp1, Acadsb, Ebf3, Stk3, Gja8,
Tmem185b, Glra3, Agfg2, Rbm47, Accs, Nmur2, Prlhr, Cbln4, Chrm5, Zfhx3, Prss37, Sh2d1b1, Lamb2, Clcn5, Galnt1, Fscn3, Slc27a2, G6pc1, Agmat, Il7r, Gprasp3, Astl, Angpt1, Igsf6, C6ORF165,
Eif4enif1, C3, Myl9, Myc, Treml1, C11ORF53, Lhfpl3, Dgkk, Dtna, Adam28, Samd4, Cntd1, Ube2f, Tmcc2, Rcan3, Cdkl4, Rnf222, Mboat1, Sdc4, Adamtsl1, Ndufaf1, Gpr151, Cav1, Entpd6, Uts2,
Rfx3, Ticam1, Mcoln3, Rfxank, Abcb4, Cachd1, Aebp1, Bcl2l10, Gpr171, Unc13d, Mmp9, Ucp2, Chpt1, Itih5, Mrps18c, Map2k2, Aldh9a1, Kcne4, Tmprss6, Pdpn, Cdhr1, Atp2c2, Ngb, Plcb3, Fign,
Creb3l3, Zc3h12c, Oaz2, Znhit6, C14ORF37, Fgfr3, Ccdc137, Il17rb, Reg3g, Col11a1, Egfl6, Cp, Mapk12, Sparc, Gpr141, Dcdc5, Isoc1, Tarm1, Vil1, Nup43, Dipk1c, Tmem225, Tbck, Dbp, Vwa1,
Cd19, Mpped2, Fignl1, Tmco4, Efl1, LOC100507656, Sspo, Slc16a4, Pcsk6, Spon2, Card9, Nlrp5, Fhit, Tex22, Trabd, Syt9, Tfpi, Cst5, Scgb3a2, Islr, Slamf9, Gdf9, Sytl3, Crybg3, Vpreb3,
Pgm3, Rec8, Pcdha7, Vat1l, Mylk, Adgrg4, ZNF208, Lck, Adam32, Prrg4, Isl1, Tacr3, Ccl22, Slc41a3, Kif26b, Patz1, Pias3, Epha8, Asf1b, Alox5ap, Irf1, Lgals8, Atad2b, Patl2, Pstpip1,
Dmbt1, Slc9a3, Bmx, Fbxo10, Gabrg1, Eps15l1, Tnk1, Cxcl10, Txlna, Ppcs, Mpzl2, Peg10, Rabep2, Ift52, Otof, Ehd4, Hoxd8, Fcer1g, Gal, Fgd5, Stat3, ACSM2A, Hmgcs2, Dll1, Lims1,
Ttll3, Atp13a4, Zfp750, Or4m1, Psme1, Parvg, Snx22, Tbc1d4, Amy2b, Itih3, Zfhx4, ZNF420, Ret, Tnfrsf13c, Comtd1, Dpy19l4, Gjd3, Clec12a, N4bp2, Pla2g7, Ltbp1, Med31, Mex3a, Ciao1, Tspan4,
Ccdc83, Lim2, Chad, Id4, Nuak2, Elmo3, Btn1a1, Slc5a3, Pard3, Ccl24, Hsd17b2, Prelp, Golt1a, Haus8, Itih2, Fasl, Plaat3, Rcn1, Calb2, Spmap2l, Ackr5, Prdx6, Lama1, Smc1b, ZNF362,
Pcdhb16, Hyal3, Exosc3, Cdh22, Il1r1, L2hgdh, Col9a1, Tmem219, Edaradd, Retn, Sox13, Ints3, Nts, Btla, UGT1A3, Mrpl35, Otp, Pif1, Lyzl1, Ccl28, Ikzf1, Cela1, Lctl, Il2rb, Shh
